microRNA set: Zfp68
Species: Mus musculus
Database: miEAA, miRTarBase mature

microRNAs (7):
- mmu-miR-466d-5p
- mmu-miR-466i-5p
- mmu-miR-466k
- mmu-miR-466l-5p
- mmu-miR-466n-5p
- mmu-miR-592-5p
- mmu-miR-669n
